# Dyskinesia, Drug-Induced

Organism: Homo sapiens
Source: DisGeNET, all sources
Class: Disease or Syndrome

Score 0.3 or more (15):
- DRD2 (dopamine receptor D2)
- PENK (proenkephalin)
- CAT (catalase)
- CCK (cholecystokinin)
- DRD1 (dopamine receptor D1)
- DRD3 (dopamine receptor D3)
- FOSB (FosB proto-oncogene, AP-1 transcription factor subunit)
- GAD1 (glutamate decarboxylase 1)
- GCH1 (GTP cyclohydrolase 1)
- GDNF (glial cell derived neurotrophic factor)
- PDYN (prodynorphin)
- RASGRF1 (Ras protein specific guanine nucleotide releasing factor 1)
- TH (tyrosine hydroxylase)
- RGS9 (regulator of G protein signaling 9)
- HOMER1 (homer scaffold protein 1)

Score 0.1 to 0.3 (15):
- ABAT (4-aminobutyrate aminotransferase)
- CACNA1D (calcium voltage-gated channel subunit alpha1 D)
- COMT (catechol-O-methyltransferase)
- DBN1 (drebrin 1)
- DDC (dopa decarboxylase)
- EGR1 (early growth response 1)
- MTOR (mechanistic target of rapamycin kinase)
- GLUL (glutamate-ammonia ligase)
- GRK6 (G protein-coupled receptor kinase 6)
- GSK3B (glycogen synthase kinase 3 beta)
- HTR1A (5-hydroxytryptamine receptor 1A)
- MAPT (microtubule associated protein tau)
- RELA (RELA proto-oncogene, NF-kB subunit)
- RGS4 (regulator of G protein signaling 4)
- PPP1R1B (protein phosphatase 1 regulatory inhibitor subunit 1B)

Score below 0.1, mostly text-mined (2):
HTR2C PINK1

UMLS: C0013386
